GO term: nucleus
Species: Nakaseomyces glabratus CBS 138
Database: Gene Ontology annotations
Description: A membrane-bounded organelle of eukaryotic cells in which chromosomes are housed and replicated. In most cells, the nucleus contains all of the cell's chromosomes except the organellar chromosomes, and is the site of RNA synthesis and processing. In some species, or in specialized cell types, RNA metabolism or DNA replication may be absent.
Identifier: GO:0005634
Synonyms: cell nucleus
Parent terms: is a intracellular membrane-bounded organelle
Child terms with annotated genes: nuclear envelope (18); nuclear microtubule (1); nuclear lumen (100); nuclear inclusion body (16); mitotic nuclear bridge (5); nuclear protein-containing complex (102); ascospore-type prospore nucleus (1)
Aspect: cellular component
Evidence codes: IDA direct assay; IEA electronic annotation; IGI genetic interaction; ISA sequence alignment

Genes annotated directly (13):
- PHO4 (phosphate-sensing transcription factor PHO4): located in, IDA PMID:22938599
- MIG1 (transcription factor MIG1): located in, IDA PMID:19811500
- MSN2 (stress-responsive transcriptional activator MSN2): located in, IDA PMID:18547390
- SKN7 (kinase-regulated stress-responsive transcription factor SKN7): located in, IDA PMID:21156173
- ABF1 (DNA-binding protein ABF1): located in, IDA PMID:41106771; IEA
- AMT1: located in, ISA PMID:2068090
- AP1: located in, IGI with SGD:S000004466 PMID:17046176; IDA PMID:21156173; IDA PMID:19811500; ISA PMID:17046176
- TOG1: located in, IDA PMID:33135521
- HOG1 (mitogen-activated protein kinase HOG1): located in, IDA PMID:30112857
- KRE29 (Smc5-Smc6 complex subunit KRE29): located in, IDA PMID:16775745
- STE12: located in, IGI with SGD:S000001126 PMID:14622417; IEA
- MSN4 (stress-responsive transcriptional activator MSN4): located in, IDA PMID:18547390
- SET4 (Set4p): located in, IDA PMID:36108742

Genes annotated directly: located in, IEA (141):
- CAGL0L02277g
- CAGL0M05159g
- CAGL0I07029g
- CAGL0M03993g
- CAGL0K04543g
- CAGL0L07348g
- CAGL0J06424g
- CAGL0E00935g
- CAGL0D05258g
- CAGL0I03850g
- CAGL0M11396g
- CAGL0B03553g
- CAGL0H01463g
- CAGL0K05445g
- CAGL0M01408g
- CAGL0L12298g
- CAGL0E03069g
- CAGL0J04620g
- CAGL0J04400g
- CAGL0E00913g
- CAGL0G08800g
- CAGL0M04081g
- CAGL0L01639g
- ACO2 (aconitate hydratase ACO2)
- CAGL0K04125g
- FUS3 (mitogen-activated serine/threonine-protein kinase FUS3)
- CAGL0F04939g
- CAGL0L03025g
- CAGL0F05159g
- CAGL0M03751g
- CAGL0M04257g
- CAGL0H03553g
- CAGL0L01507g
- CAGL0H01419g
- CAGL0M07898g
- CAGL0J08008g
- CAGL0J08888g
- ROM2 (Rho family guanine nucleotide exchange factor ROM2)
- CAGL0L03410g
- CAGL0J01848g
- CAGL0F06149g
- CAGL0M03201g
- CAGL0M05973g
- CAGL0E02805g
- CAGL0L09471g
- SUB2 (ATP-dependent RNA helicase SUB2)
- CAGL0K06699g
- CAGL0L11198g
- CAGL0H01243g
- CAGL0L03069g
- ISW2 (DNA translocase)
- SKY1 (serine/threonine protein kinase SKY1)
- CAGL0D02992g
- CAGL0M08844g
- CAGL0M10065g
- CAGL0K00275g
- CAGL0L07414g
- CAGL0D00880g
- CAGL0I03344g
- KAR3 (Kar3p)
- CAGL0L04840g
- CAGL0C01903g
- CAGL0M11924g
- CAGL0M01958g
- CAGL0L11924g
- CAGL0D02596g
- CAGL0I06985g
- CAP2 (F-actin-capping protein subunit beta)
- CAGL0H09350g
- CAGL0L10230g
- BRE2 (Bre2p)
- CAGL0M05181g
- CAGL0K01551g
- CAGL0L04598g
- HSP31 (HSP31)
- CAGL0B03509g
- YKU70 (ATP-dependent DNA helicase YKU70)
- CAGL0B04037g
- CAGL0K09746g
- CAGL0J02816g
- HST1 (HST1)
- CAGL0J08030g
- CAGL0H07293g
- CAGL0C03047g
- CAGL0G08888g
- CAGL0I08371g
- URE2 (glutathione peroxidase)
- CAGL0H04829g
- CAGL0G06666g
- CAGL0C00517g
- CAGL0H04411g
- CAGL0L12188g
- CAGL0G08470g
- MATalpha1 (transcriptional co-activator mating type protein alpha)
- CAGL0C03113g
- CAGL0E04576g
- HAP4 (transcription factor HAP4)
- CAGL0E04752g
- CAGL0L09152g
- CAGL0A03117g
- CAGL0L11352g
- CAGL0K00605g
- CAGL0I03674g
- CAGL0M13783g
- TBF1 (Tbf1p)
- CAGL0J04356g
- CAGL0M10912g
- CAGL0I06358g
- CAGL0D04862g
- CAGL0C00341g
- CAGL0J03630g
- CAGL0L01309g
- CAGL0J02200g
- CAGL0B02717g
- CAGL0L01001g
- CAGL0K05115g
- CAGL0J09636g
- CAGL0K05813g
- CAGL0M11286g
- CAGL0H01551g
- CAGL0F06853g
- CAGL0B00242g
- LIG4
- CAGL0G07535g
- CAGL0H10230g
- CAGL0J11660g
- SIN3 (transcriptional regulator SIN3)
- CAGL0L08250g
- HSP12 (lipid-binding protein HSP12)
- CAGL0D01342g
- CAGL0C03135g
- CAGL0M06721g
- CAGL0L11638g
- CAGL0D05478g
- CAGL0I08899g
- CAGL0K08074g
- CAGL0K02321g
- CAGL0M05775g
- CAGL0M06919g
- CAGL0F08327g
- CAGL0J10450g

Further genes annotated to more specific terms (165):
ANC1, CAGL0A00825g, CAGL0A01408g, CAGL0A02772g, CAGL0A03168g, CAGL0A04807g, CAGL0B02189g, CAGL0B03707g, CAGL0B04609g, CAGL0C00473g, CAGL0C01485g, CAGL0C02497g, CAGL0C02629g, CAGL0D01716g, CAGL0D02002g, CAGL0D02150g, CAGL0D02244g, CAGL0D02816g, CAGL0D03080g, CAGL0D03828g, CAGL0D03960g, CAGL0D04136g, CAGL0D04268g, CAGL0D04620g, CAGL0D05368g,
CAGL0D06006g, CAGL0D06182g, CAGL0E01023g, CAGL0E01551g, CAGL0E02585g, CAGL0E02783g, CAGL0E05720g, CAGL0F00495g, CAGL0F01111g, CAGL0F01199g, CAGL0F01551g, CAGL0F03091g, CAGL0F03531g, CAGL0F05621g, CAGL0F05797g, CAGL0F07139g, CAGL0F07381g, CAGL0F07403g, CAGL0F08569g, CAGL0F08701g, CAGL0G00902g, CAGL0G01144g, CAGL0G02211g, CAGL0G03399g, CAGL0G03443g,
CAGL0G03465g, CAGL0G03773g, CAGL0G03883g, CAGL0G05115g, CAGL0G07359g, CAGL0G07403g, CAGL0G07865g, CAGL0G09933g, CAGL0H03069g, CAGL0H07535g, CAGL0H07689g, CAGL0H07821g, CAGL0H08415g, CAGL0H09438g, CAGL0H10494g, CAGL0I00308g, CAGL0I01584g, CAGL0I02222g, CAGL0I02266g, CAGL0I02926g, CAGL0I04312g, CAGL0I04576g, CAGL0I05258g, CAGL0I05742g, CAGL0I06688g,
CAGL0I06721g, CAGL0I07799g, CAGL0I08261g, CAGL0I08349g, CAGL0I08525g, CAGL0I09064g, CAGL0J00605g, CAGL0J00759g, CAGL0J01089g, CAGL0J01507g, CAGL0J02618g, CAGL0J04180g, CAGL0J05654g, CAGL0J05764g, CAGL0J06512g, CAGL0J06776g, CAGL0J07106g, CAGL0J07722g, CAGL0J07810g, CAGL0J08844g, CAGL0J09592g, CAGL0J10340g, CAGL0J11440g, CAGL0J11638g, CAGL0K01089g,
CAGL0K01573g, CAGL0K02343g, CAGL0K02431g, CAGL0K03531g, CAGL0K05203g, CAGL0K05731g, CAGL0K06061g, CAGL0K06325g, CAGL0K06941g, CAGL0K07051g, CAGL0K07766g, CAGL0K09526g, CAGL0K11374g, CAGL0L00297g, CAGL0L03586g, CAGL0L04350g, CAGL0L04510g, CAGL0L04620g, CAGL0L04862g, CAGL0L05852g, CAGL0L05896g, CAGL0L07062g, CAGL0L07260g, CAGL0L07458g, CAGL0L08404g,
CAGL0L09020g, CAGL0L09130g, CAGL0L09449g, CAGL0L09625g, CAGL0L11792g, CAGL0M00874g, CAGL0M00990g, CAGL0M03553g, CAGL0M04631g, CAGL0M04961g, CAGL0M05247g, CAGL0M06875g, CAGL0M09515g, CAGL0M09691g, CAGL0M11814g, CBF3D, CDC53, CKA2, CWH43, GAL11A, GAL11B, HDA1, HHT1, HHT2, HHT3,
HOS2, HSP60, HTZ1, KAR2, MED1, NUC1, PGD1, PSE1, RBX1, RGR1, RPD3, SMD2, SNF5, SSA3, TIF34
